GO term: dendritic growth cone
Species: Sus scrofa
Database: Gene Ontology annotations
Description: The migrating motile tip of a growing nerve cell dendrite.
Identifier: GO:0044294
Synonyms: dendrite growth cone
Parent terms: is a growth cone; is a dendrite terminus
Aspect: cellular component
Evidence codes: IEA electronic annotation

Genes annotated directly (1):
- TAOK2 (TAO kinase 2): located in, IEA
